Organism: Homo sapiens
Source: DisGeNET, all sources
Class: Disease or Syndrome

Score 0.3 or more (35):
DNAI1, DRC1, DNAAF4, DNAAF3, DNAH9, FOXJ1, DRC4, RPGR, SPAG1, OFD1, CCNO, DNAAF11, DNAH1, STK36, ZMYND10, HYDIN, DNAAF5, CCDC40, ODAD2, CFAP298, SPEF2, ODAD4, RSPH3, CFAP300, DRC2,
RSPH1, ODAD1, LRRC56, ODAD3, DNAAF6, CFAP221, GAS2L2, MCIDAS, DNAJB13, DNAAF19

Disease: Polynesian Bronchiectasis
UMLS: C4317124
